Disease: Myopia 26, X-Linked, Female-Limited
Species: Rattus norvegicus
Database: Rat Genome Database disease ontology annotations
Description: A disease characterized by female-limited, early-onset high myopia. The fundus of patients shows a tigroid appearance, and there is a temporal crescent of the optic nerve head. MYP26 is caused by mutation in the ARR3 gene on chromosome Xq13. (OMIM)
Identifier: DOID:9009093
Synonyms: ARR3-RELATED CONDITION; MYP26; X-linked female-limited myopia 26
Parent terms: is a X-linked monogenic disease; is a myopia
Evidence codes: ISO sequence orthology

Genes annotated directly (1):
- Arr3 (arrestin 3): ISO from OMIM; ISO from ClinVar PMID:25741868
